BMI1 (Homo sapiens): relations recorded in curated interaction databases (part 2 of 2)

BMI1 interacts with MUC1 (BioGRID) [PMID 27893710]; MVP (IntAct) [PMID 34316702]; MX2 (IntAct) [PMID 34316702]; MYB (BioGRID) [PMID 32453568]; MYBBP1A (IntAct/BioGRID) [PMID 24457600, 34316702]; MYCN (BioGRID) [PMID 31856871, 35013218]; MYEF2 (BioGRID) [PMID 24457600]; MYL1 (IntAct) [PMID 34316702]; MYL12A (IntAct) [PMID 34316702]; MYL6B (IntAct) [PMID 34316702]; MYL9 (IntAct) [PMID 34316702]; MYLK (IntAct) [PMID 34316702]; MYO10 (IntAct) [PMID 34316702]; MYO18A (IntAct) [PMID 34316702]; MYO19 (IntAct) [PMID 34316702]; MYO1C (IntAct) [PMID 34316702]; MYO1D (IntAct) [PMID 34316702]; MYO1F (IntAct) [PMID 34316702]; MYO6 (IntAct) [PMID 34316702]; MYOF (IntAct) [PMID 34316702]; NAA16 (IntAct) [PMID 34316702]; NANOG (BioGRID) [PMID 26687479]; NAP1L1 (IntAct) [PMID 34316702]; NAT10 (IntAct/BioGRID) [PMID 24457600, 34316702]; NBN (BioGRID) [PMID 25088203].
BMI1 interacts with NCALD (IntAct) [PMID 34316702]; NCBP1 (IntAct/BioGRID) [PMID 24457600, 34316702]; NCBP2 (IntAct/BioGRID) [PMID 24457600, 34316702]; NCBP3 (BioGRID) [PMID 24457600]; NCL (IntAct/BioGRID) [PMID 24457600, 34316702]; NCOA5 (IntAct/BioGRID) [PMID 24457600, 34316702]; NDEL1 (IntAct/BioGRID) [PMID 25416956]; NDUFA4 (BioGRID) [PMID 24457600]; NES (IntAct) [PMID 34316702]; NET1 (IntAct) [PMID 34316702]; NFAT5 (IntAct) [PMID 34316702]; NFE2L2 (IntAct/BioGRID) [PMID 34316702]; NFIA (IntAct) [PMID 34316702]; NFIC (IntAct/BioGRID) [PMID 34316702]; NFIX (IntAct) [PMID 34316702]; NFX1 (BioGRID) [PMID 24457600]; NHP2 (BioGRID) [PMID 24457600]; NKRF (BioGRID) [PMID 24457600]; NLRC5 (BioGRID) [PMID 36194200]; NME1 (BioGRID) [PMID 24457600]; NME4 (BioGRID) [PMID 24457600]; NMNAT1 (IntAct/BioGRID) [PMID 34316702]; NOL6 (IntAct/BioGRID) [PMID 24457600, 34316702]; NOL7 (IntAct) [PMID 34316702]; NOL9 (BioGRID) [PMID 24457600].
BMI1 interacts with NOLC1 (IntAct) [PMID 34316702]; NONO (IntAct) [PMID 34316702]; NOP10 (BioGRID) [PMID 24457600]; NOP14 (BioGRID) [PMID 24457600]; NOP16 (IntAct) [PMID 34316702]; NOP2 (IntAct/BioGRID) [PMID 34316702]; NOP58 (BioGRID) [PMID 24457600]; NPM1 (IntAct) [PMID 34316702]; NQO1 (IntAct) [PMID 34316702]; NT5E (IntAct) [PMID 34316702]; NUCB1 (IntAct) [PMID 34316702]; NUDT16L1 (BioGRID) [PMID 24457600]; NUDT21 (IntAct) [PMID 34316702]; NUFIP2 (IntAct/BioGRID) [PMID 24457600, 27705803, 34316702]; NUMA1 (BioGRID) [PMID 24457600]; NUMB (IntAct) [PMID 34316702]; NUP93 (BioGRID) [PMID 26468281]; NXF1 (BioGRID) [PMID 24457600]; OAT (IntAct) [PMID 34316702]; OFD1 (IntAct/BioGRID) [PMID 26638075]; OGT (BioGRID) [PMID 28714959]; OTUD4 (IntAct) [PMID 34316702]; P4HA2 (IntAct) [PMID 34316702]; P4HB (IntAct/BioGRID) [PMID 24457600, 34316702]; PA2G4 (IntAct) [PMID 34316702].
BMI1 interacts with PABPC1 (IntAct) [PMID 34316702]; PABPC1L (IntAct) [PMID 34316702]; PABPC1L2A (IntAct/BioGRID) [PMID 34316702]; PABPC1L2B (IntAct/BioGRID) [PMID 34316702]; PABPC3 (IntAct/BioGRID) [PMID 34316702]; PABPC4 (IntAct/BioGRID) [PMID 24457600, 34316702]; PABPC4L (IntAct/BioGRID) [PMID 34316702]; PABPN1 (IntAct/BioGRID) [PMID 24457600, 34316702]; PAIP1 (BioGRID) [PMID 24457600]; PAK4 (IntAct/BioGRID) [PMID 34316702]; PALM2AKAP2 (IntAct/BioGRID) [PMID 34316702]; PARK7 (IntAct/BioGRID) [PMID 34316702]; PARP1 (IntAct/BioGRID) [PMID 20668194, 34316702]; PARP12 (BioGRID) [PMID 34316702]; PARP4 (IntAct/BioGRID) [PMID 34316702]; PAWR (IntAct/BioGRID) [PMID 34316702]; PAXBP1 (BioGRID) [PMID 24457600]; PCBP2 (IntAct) [PMID 34316702]; PCBP2-OT1 (BioGRID) [PMID 27154519]; PCF11 (IntAct) [PMID 34316702]; PCGF1 (BioGRID) [PMID 24981860, 26687479]; PCGF2 (IntAct/DIP/BioGRID) [PMID 20543829, 20601937, 24981860, 28514442, 33961781]; PCGF3 (IntAct/BioGRID) [PMID 22493164, 24981860]; PCGF5 (BioGRID) [PMID 24981860]; PCGF6 (BioGRID) [PMID 12167161, 24981860].
BMI1 interacts with PCMT1 (IntAct) [PMID 34316702]; PCNA (IntAct) [PMID 34316702]; PCNP (BioGRID) [PMID 24457600]; PDAP1 (IntAct) [PMID 34316702]; PDCD11 (BioGRID) [PMID 24457600]; PDIA3 (IntAct) [PMID 34316702]; PDIA6 (IntAct) [PMID 34316702]; PDLIM5 (BioGRID) [PMID 24457600]; PFKP (IntAct/BioGRID) [PMID 34316702]; PFN1 (IntAct) [PMID 34316702]; PGAM1 (IntAct) [PMID 34316702]; PGAM5 (IntAct/BioGRID) [PMID 24457600, 34316702]; PGD (IntAct) [PMID 34316702]; PGK1 (IntAct) [PMID 34316702]; PGR (BioGRID) [PMID 29202468]; PHB1 (IntAct) [PMID 34316702]; PHB2 (IntAct) [PMID 34316702]; PHC1 (BIND/IntAct/DIP/BioGRID/HPRD) [PMID 9009205, 9121482, 9199346, 12167701, 15563468, 19636380 and 8 more]; PHC2 (IntAct/BioGRID/HPRD) [PMID 9121482, 12167701, 16751658, 19636380, 20601937, 22325352 and 8 more]; PHC3 (IntAct/BioGRID) [PMID 19636380, 20601937, 22325352, 24457600, 24981860, 27705803 and 2 more]; PHF3 (BioGRID) [PMID 24457600]; PHF5A (BioGRID) [PMID 24457600]; PHF6 (BioGRID) [PMID 24457600]; PHF8 (IntAct) [PMID 34316702]; PHGDH (IntAct/BioGRID) [PMID 24457600, 34316702].
BMI1 interacts with PICALM (IntAct) [PMID 34316702]; PICK1 (IntAct) [PMID 34316702]; PIK3C2A (IntAct) [PMID 34316702]; PKM (IntAct) [PMID 24606918, 34316702]; PKP1 (BioGRID) [PMID 24457600]; PKP2 (BioGRID) [PMID 24457600]; PLCG1 (IntAct/BioGRID) [PMID 34316702]; PLEC (IntAct/BioGRID) [PMID 24457600, 34316702]; PLEKHA4 (IntAct/BioGRID) [PMID 34316702]; PLEKHA5 (IntAct) [PMID 34316702]; PLEKHH1 (IntAct) [PMID 34316702]; PLOD1 (IntAct) [PMID 34316702]; PLRG1 (BioGRID) [PMID 24457600]; PNMA2 (BioGRID) [PMID 33961781]; PNN (IntAct) [PMID 34316702]; POLA1 (IntAct) [PMID 34316702]; POLD1 (IntAct) [PMID 34316702]; POTEE (BioGRID) [PMID 24457600]; POTEI (IntAct) [PMID 34316702]; POTEKP (IntAct) [PMID 34316702]; POU2F1 (IntAct) [PMID 34316702]; POU3F1 (IntAct) [PMID 34316702]; POU3F2 (IntAct) [PMID 34316702]; POU3F3 (IntAct) [PMID 34316702]; PPFIBP1 (IntAct) [PMID 34316702].
BMI1 interacts with PPHLN1 (BioGRID) [PMID 24457600]; PPIA (IntAct) [PMID 34316702]; PPIB (IntAct/BioGRID) [PMID 24457600, 34316702]; PPIE (BioGRID) [PMID 24457600]; PPIL1 (BioGRID) [PMID 24457600]; PPL (IntAct) [PMID 34316702]; PPP1CA (IntAct/BioGRID) [PMID 34316702]; PPP1R12A (IntAct) [PMID 34316702]; PPP1R18 (IntAct) [PMID 34316702]; PPWD1 (IntAct/BioGRID) [PMID 34316702]; PRDX1 (IntAct) [PMID 34316702]; PRDX2 (IntAct) [PMID 34316702]; PRDX3 (IntAct) [PMID 34316702]; PRDX4 (IntAct/BioGRID) [PMID 24457600, 34316702]; PRIM1 (IntAct) [PMID 34316702]; PRIM2 (IntAct) [PMID 34316702]; PRKAR2A (IntAct) [PMID 34316702]; PRKCSH (IntAct) [PMID 34316702]; PRKDC (BioGRID) [PMID 20668194]; PRKRA (BioGRID) [PMID 24457600]; PRKRIP1 (IntAct/BioGRID) [PMID 34316702]; PRPF3 (IntAct) [PMID 34316702]; PRPF38B (IntAct) [PMID 34316702]; PRPF4 (IntAct) [PMID 34316702]; PRPF6 (IntAct/BioGRID) [PMID 34316702].
BMI1 interacts with PRPF8 (IntAct/BioGRID) [PMID 34316702]; PRPH (IntAct) [PMID 34316702]; PRRC2A (IntAct/BioGRID) [PMID 24457600, 34316702]; PRRC2B (IntAct/BioGRID) [PMID 34316702]; PRRC2C (IntAct/BioGRID) [PMID 34316702]; PSMB5 (BioGRID) [PMID 24457600]; PSMB6 (IntAct) [PMID 34316702]; PSMC2 (IntAct) [PMID 34316702]; PSMD13 (IntAct) [PMID 34316702]; PSMD2 (IntAct) [PMID 34316702]; PSPC1 (BioGRID) [PMID 24457600]; PTBP1 (IntAct/BioGRID) [PMID 24457600, 34316702]; PTBP2 (IntAct/BioGRID) [PMID 34316702]; PTBP3 (IntAct/BioGRID) [PMID 24457600, 34316702]; PTCD3 (BioGRID) [PMID 24457600]; PTEN (IntAct/BioGRID) [PMID 19903340]; PTMA (IntAct/BioGRID) [PMID 34316702]; PTN (BioGRID/HPRD) [PMID 16169070]; PUF60 (IntAct) [PMID 34316702]; PUM1 (BioGRID) [PMID 24457600]; PUM2 (IntAct/BioGRID) [PMID 24457600, 34316702]; PURA (IntAct/BioGRID) [PMID 24457600, 34316702]; PURB (IntAct/BioGRID) [PMID 24457600, 34316702]; PXDN (IntAct) [PMID 34316702]; PYCR1 (BioGRID) [PMID 24457600].
BMI1 interacts with QSER1 (IntAct) [PMID 34316702]; RAB11A (IntAct) [PMID 34316702]; RAB11FIP5 (IntAct/BioGRID) [PMID 34316702]; RAB13 (IntAct) [PMID 34316702]; RAB1A (IntAct/BioGRID) [PMID 34316702]; RAB35 (IntAct/BioGRID) [PMID 34316702]; RAB7A (IntAct/BioGRID) [PMID 34316702]; RAC2 (IntAct) [PMID 34316702]; RACGAP1 (IntAct) [PMID 34316702]; RACK1 (IntAct/BioGRID) [PMID 24457600, 34316702]; RAF1 (BioGRID) [PMID 36244648]; RAI14 (IntAct) [PMID 34316702]; RALGAPA2 (IntAct) [PMID 34316702]; RALY (IntAct/BioGRID) [PMID 24457600, 34316702]; RAN (IntAct) [PMID 34316702]; RANBP2 (BioGRID) [PMID 24457600]; RASA4 (IntAct) [PMID 34316702]; RBFOX2 (BioGRID) [PMID 24457600]; RBM14 (IntAct/BioGRID) [PMID 24457600, 34316702]; RBM17 (IntAct) [PMID 34316702]; RBM22 (BioGRID) [PMID 34133714]; RBM25 (IntAct) [PMID 34316702]; RBM27 (IntAct) [PMID 34316702]; RBM39 (IntAct) [PMID 34316702]; RBM6 (IntAct/BioGRID) [PMID 34316702].
BMI1 interacts with RBM8A (IntAct) [PMID 34316702]; RBMS1 (IntAct) [PMID 34316702]; RBMX (IntAct) [PMID 34316702]; RBMX2 (IntAct) [PMID 34316702]; RCC2 (IntAct/BioGRID) [PMID 34316702]; RCN1 (BioGRID) [PMID 24457600]; RDX (IntAct) [PMID 34316702]; REPIN1 (BioGRID) [PMID 24457600]; RGL1 (IntAct) [PMID 34316702]; RIBC2 (IntAct) [PMID 34316702]; RING1 (BIND/IntAct/BioGRID/HPRD) [PMID 9199346, 9858531, 12167701, 15386022, 16359901, 16751658 and 16 more]; RNASEL (HPRD) [PMID 12167701]; RNF114 (IntAct/BioGRID) [PMID 22493164]; RNF144A (BioGRID) [PMID 30658672]; RNF2 (BIND/IntAct/DIP/BioGRID/HPRD) [PMID 12167701, 12183370, 12589020, 15563468, 16359901, 16710298 and 29 more]; RNPS1 (IntAct/BioGRID) [PMID 24457600, 34316702]; ROCK2 (IntAct) [PMID 34316702]; RPA1 (IntAct) [PMID 34316702]; RPA2 (IntAct/BioGRID) [PMID 34316702]; RPA3 (IntAct/BioGRID) [PMID 34316702]; RPAP1 (BioGRID) [PMID 34316702]; RPL10 (BioGRID) [PMID 34316702]; RPL10A (IntAct) [PMID 34316702]; RPL11 (IntAct) [PMID 34316702]; RPL12 (IntAct) [PMID 34316702].
BMI1 interacts with RPL13 (IntAct) [PMID 34316702]; RPL13A (IntAct/BioGRID) [PMID 34316702]; RPL14 (IntAct) [PMID 34316702]; RPL15 (IntAct) [PMID 34316702]; RPL18 (IntAct) [PMID 34316702]; RPL18A (IntAct/BioGRID) [PMID 34316702]; RPL19 (IntAct) [PMID 34316702]; RPL21 (IntAct) [PMID 34316702]; RPL23 (IntAct) [PMID 34316702]; RPL24 (IntAct) [PMID 34316702]; RPL26 (BioGRID) [PMID 34316702]; RPL27 (IntAct) [PMID 34316702]; RPL28 (IntAct) [PMID 34316702]; RPL29 (IntAct/BioGRID) [PMID 34316702]; RPL30 (IntAct) [PMID 34316702]; RPL31 (IntAct) [PMID 34316702]; RPL34 (IntAct) [PMID 34316702]; RPL35A (IntAct) [PMID 34316702]; RPL36 (IntAct/BioGRID) [PMID 34316702]; RPL37A (IntAct) [PMID 34316702]; RPL38 (IntAct) [PMID 34316702]; RPL39P5 (IntAct) [PMID 34316702]; RPL4 (IntAct) [PMID 34316702]; RPL5 (IntAct) [PMID 34316702]; RPL6 (IntAct) [PMID 34316702].
BMI1 interacts with RPL7 (IntAct/BioGRID) [PMID 28514442, 33961781, 34316702]; RPL7A (IntAct) [PMID 34316702]; RPL8 (IntAct) [PMID 34316702]; RPL9 (IntAct) [PMID 34316702]; RPL9P7 (IntAct) [PMID 34316702]; RPL9P8 (IntAct) [PMID 34316702]; RPLP0 (IntAct/BioGRID) [PMID 34316702]; RPLP1 (BioGRID) [PMID 24457600]; RPLP2 (IntAct) [PMID 34316702]; RPN1 (IntAct/BioGRID) [PMID 24457600, 34316702]; RPS10 (IntAct/BioGRID) [PMID 34316702]; RPS13 (IntAct) [PMID 34316702]; RPS14 (IntAct) [PMID 34316702]; RPS15 (IntAct) [PMID 34316702]; RPS15A (IntAct) [PMID 34316702]; RPS2 (IntAct) [PMID 34316702]; RPS20 (IntAct/BioGRID) [PMID 34316702]; RPS23 (IntAct) [PMID 34316702]; RPS24 (IntAct/BioGRID) [PMID 34316702]; RPS26 (IntAct) [PMID 34316702]; RPS26P11 (IntAct) [PMID 34316702]; RPS28 (IntAct) [PMID 34316702]; RPS29 (IntAct) [PMID 34316702]; RPS3 (IntAct/BioGRID) [PMID 27705803, 34316702]; RPS3A (IntAct) [PMID 34316702].
BMI1 interacts with RPS5 (IntAct) [PMID 34316702]; RPS6 (IntAct) [PMID 34316702]; RPS7 (IntAct) [PMID 34316702]; RPS8 (IntAct) [PMID 34316702]; RPS9 (IntAct) [PMID 34316702]; RPSA (IntAct) [PMID 34316702]; RRBP1 (IntAct/BioGRID) [PMID 34316702]; RRM1 (BioGRID) [PMID 24614341]; RRP12 (IntAct/BioGRID) [PMID 24457600, 34316702]; RSL1D1 (IntAct/BioGRID) [PMID 34316702]; RSRC1 (BioGRID) [PMID 24457600]; RTCB (IntAct/BioGRID) [PMID 24457600, 34316702]; RTRAF (IntAct/BioGRID) [PMID 24457600, 34316702]; RUNX1 (IntAct) [PMID 34316702]; RUVBL2 (IntAct/BioGRID) [PMID 24457600, 34316702]; RYBP (IntAct/BioGRID) [PMID 20601937, 22325352, 24457600, 24981860, 26186194, 27705803 and 3 more]; RYR3 (BioGRID) [PMID 24457600]; S100A10 (IntAct) [PMID 34316702]; S100A11 (IntAct) [PMID 34316702]; S100A4 (IntAct) [PMID 34316702]; S100A6 (IntAct) [PMID 34316702]; SAFB2 (BioGRID) [PMID 24457600]; SAMM50 (IntAct) [PMID 34316702]; SAP18 (IntAct/BioGRID) [PMID 24457600, 34316702]; SART1 (IntAct) [PMID 34316702].
BMI1 interacts with SART3 (BioGRID) [PMID 24457600]; SCAF11 (BioGRID) [PMID 24457600]; SCAF8 (IntAct/BioGRID) [PMID 34316702]; SCAPER (IntAct) [PMID 34316702]; SCD (IntAct) [PMID 34316702]; SCMH1 (IntAct/BioGRID/HPRD) [PMID 12167701, 22325352, 24457600, 24981860, 33961781]; SCML1 (IntAct/BioGRID) [PMID 27705803]; SCML2 (BioGRID) [PMID 25605328]; SDAD1 (IntAct) [PMID 34316702]; SEC16A (IntAct/BioGRID) [PMID 34316702, 35271311]; SEC31B (BioGRID) [PMID 24457600]; SELENOH (IntAct) [PMID 34316702]; SEMA7A (IntAct) [PMID 34316702]; SERBP1 (IntAct/BioGRID) [PMID 34316702]; SERPINB12 (BioGRID) [PMID 24457600]; SERPINH1 (IntAct) [PMID 34316702]; SF3B2 (IntAct) [PMID 34316702]; SF3B3 (IntAct) [PMID 34316702]; SFN (IntAct/BioGRID) [PMID 34316702]; SFPQ (IntAct) [PMID 34316702]; SFTPC (IntAct/BioGRID) [PMID 28514442, 33961781]; SFXN1 (BioGRID) [PMID 24457600]; SH3BGRL2 (IntAct) [PMID 34316702]; SHFL (IntAct) [PMID 34316702]; SHKBP1 (IntAct/BioGRID) [PMID 34316702].
BMI1 interacts with SIRT1 (BioGRID) [PMID 32361710]; SKP1 (BioGRID) [PMID 24981860]; SLC1A5 (IntAct) [PMID 34316702]; SLC20A2 (IntAct) [PMID 34316702]; SLC25A1 (IntAct) [PMID 34316702]; SLC25A10 (BioGRID) [PMID 24457600]; SLC25A11 (BioGRID) [PMID 24457600]; SLC25A3 (IntAct/BioGRID) [PMID 34316702]; SLC25A5 (IntAct/BioGRID) [PMID 34316702]; SLC25A6 (IntAct) [PMID 34316702]; SLC2A1 (IntAct) [PMID 34316702]; SLC39A7 (BioGRID) [PMID 24457600]; SLTM (BioGRID) [PMID 24457600]; SMARCA2 (BioGRID) [PMID 24457600]; SMARCA4 (BioGRID) [PMID 24457600]; SMARCA5 (BioGRID/HPRD) [PMID 12167701, 24457600]; SMARCC1 (BioGRID) [PMID 24457600]; SMARCC2 (IntAct) [PMID 34316702]; SMARCD2 (BioGRID) [PMID 24457600]; SMC1A (IntAct) [PMID 34316702]; SMG6 (IntAct) [PMID 34316702]; SMN1 (BioGRID) [PMID 24457600]; SMN2 (BioGRID) [PMID 24457600]; SMNDC1 (IntAct) [PMID 34316702]; SMU1 (BioGRID) [PMID 24457600].
BMI1 interacts with SNCA (BioGRID) [PMID 33157086]; SNRNP200 (IntAct/BioGRID) [PMID 34316702]; SNRNP70 (IntAct) [PMID 34316702]; SNRPA (IntAct) [PMID 34316702]; SNRPB (IntAct/BioGRID) [PMID 34316702]; SNRPD2 (IntAct) [PMID 34316702]; SNRPGP15 (IntAct) [PMID 34316702]; SNU13 (IntAct/BioGRID) [PMID 24457600, 34316702]; SNW1 (IntAct/BioGRID) [PMID 24457600, 34316702]; SNX18 (IntAct) [PMID 34316702]; SNX3 (IntAct) [PMID 34316702]; SNX33 (IntAct) [PMID 34316702]; SNX9 (IntAct) [PMID 34316702]; SOCS2 (IntAct/BioGRID) [PMID 21988832]; SON (BioGRID) [PMID 24457600]; SOX2 (IntAct/BioGRID) [PMID 23667531]; SPATS2L (IntAct/BioGRID) [PMID 34316702]; SPECC1L (IntAct) [PMID 34316702]; SPEN (BioGRID) [PMID 24457600]; SPOP (IntAct/BioGRID) [PMID 15897469, 34316702]; SPTAN1 (IntAct) [PMID 34316702]; SPTBN1 (IntAct/BioGRID) [PMID 34316702]; SPTBN2 (IntAct) [PMID 34316702]; SPTBN4 (IntAct) [PMID 34316702]; SPTBN5 (IntAct) [PMID 34316702].
BMI1 interacts with SPTY2D1 (IntAct) [PMID 34316702]; SRGAP2 (IntAct) [PMID 34316702]; SRGAP3 (IntAct) [PMID 34316702]; SRP14 (IntAct/BioGRID) [PMID 24457600, 34316702]; SRP9 (BioGRID) [PMID 24457600]; SRPK2 (BioGRID) [PMID 24457600]; SRRM1 (IntAct/BioGRID) [PMID 34316702]; SRRM2 (IntAct) [PMID 34316702]; SRRT (IntAct/BioGRID) [PMID 24457600, 34316702]; SRSF1 (IntAct) [PMID 34316702]; SRSF10 (IntAct) [PMID 34316702]; SRSF2 (IntAct) [PMID 34316702]; SRSF3 (IntAct/BioGRID) [PMID 34316702]; SRSF4 (IntAct/BioGRID) [PMID 34316702]; SRSF5 (IntAct) [PMID 34316702]; SRSF6 (IntAct/BioGRID) [PMID 34316702]; SRSF7 (IntAct/BioGRID) [PMID 34316702]; SRSF9 (IntAct/BioGRID) [PMID 34316702]; SS18L1 (BioGRID) [PMID 24457600]; SSB (IntAct/BioGRID) [PMID 24457600, 34316702]; SSBP1 (IntAct) [PMID 34316702]; SSBP2 (IntAct) [PMID 34316702]; SSH1 (IntAct) [PMID 34316702]; SSR4 (BioGRID) [PMID 24457600]; STAU1 (IntAct/BioGRID) [PMID 24457600, 34316702].
BMI1 interacts with STAU2 (IntAct/BioGRID) [PMID 24457600, 34316702]; STIP1 (IntAct) [PMID 34316702]; STMN1 (IntAct/BioGRID) [PMID 34316702]; STMN2 (IntAct) [PMID 34316702]; STMP1 (IntAct) [PMID 34316702]; STON2 (IntAct/BioGRID) [PMID 34316702]; STRAP (BioGRID) [PMID 24457600]; STRBP (BioGRID) [PMID 24457600]; SUB1 (IntAct) [PMID 34316702]; SUGP1 (BioGRID) [PMID 24457600]; SUGP2 (BioGRID) [PMID 24457600]; SUMO2 (IntAct) [PMID 34316702]; SUPT16H (BioGRID) [PMID 24457600]; SUPT6H (BioGRID) [PMID 24457600]; SUZ12 (IntAct) [PMID 23238014]; SVIL (IntAct) [PMID 34316702]; SYNCRIP (IntAct) [PMID 34316702]; SYNE1 (IntAct/BioGRID) [PMID 24457600, 34316702]; SYNE2 (BioGRID) [PMID 24457600]; SYNM (IntAct) [PMID 34316702]; SYNPO (IntAct) [PMID 34316702]; TAF15 (IntAct/BioGRID) [PMID 24457600, 34316702]; TAGLN2 (IntAct) [PMID 34316702]; TALDO1 (IntAct) [PMID 34316702]; TAOK1 (IntAct) [PMID 34316702].
BMI1 interacts with TAOK2 (IntAct) [PMID 34316702]; TAOK3 (IntAct) [PMID 34316702]; TARDBP (IntAct/BioGRID) [PMID 24457600, 34316702]; TASOR (BioGRID) [PMID 24457600]; TBP (IntAct) [PMID 20601937, 34316702]; TCF20 (IntAct) [PMID 34316702]; TCP1 (IntAct) [PMID 34316702]; TDRD1 (BioGRID) [PMID 24457600]; TDRD3 (IntAct) [PMID 34316702]; TECR (IntAct) [PMID 34316702]; TERF2 (BioGRID) [PMID 24457600]; TFAM (IntAct) [PMID 34316702]; TFAP2A (IntAct) [PMID 34316702]; TFCP2 (IntAct) [PMID 34316702]; TFE3 (IntAct) [PMID 34316702]; TFIP11 (BioGRID) [PMID 24457600]; TFPT (BioGRID) [PMID 33961781]; TGM1 (BioGRID) [PMID 24457600]; THRAP3 (IntAct/BioGRID) [PMID 24457600, 34316702]; TIA1 (BioGRID) [PMID 24457600]; TIAL1 (BioGRID) [PMID 24457600]; TIMM13 (IntAct) [PMID 34316702]; TIMM50 (BioGRID) [PMID 24457600]; TJP2 (IntAct) [PMID 34316702]; TKT (IntAct) [PMID 34316702].
BMI1 interacts with TLN1 (IntAct) [PMID 34316702]; TLR6 (IntAct) [PMID 34316702]; TMC2 (IntAct) [PMID 34316702]; TMEM33 (IntAct) [PMID 34316702]; TMEM41B (BioGRID) [PMID 24457600]; TMOD1 (IntAct) [PMID 34316702]; TMOD3 (IntAct) [PMID 34316702]; TMPO (IntAct/BioGRID) [PMID 34316702]; TMSB4X (IntAct) [PMID 34316702]; TNFAIP1 (IntAct) [PMID 34316702]; TNIK (IntAct) [PMID 34316702]; TNIP3 (IntAct) [PMID 34316702]; TNRC18 (IntAct) [PMID 34316702]; TNRC6A (IntAct) [PMID 34316702]; TNRC6B (BioGRID) [PMID 24457600]; TOP1 (IntAct) [PMID 34316702]; TOP2A (BioGRID) [PMID 19956605]; TOP3B (IntAct) [PMID 34316702]; TP53 (BioGRID) [PMID 22907436, 24039897, 34270461]; TPI1 (IntAct) [PMID 34316702]; TPM1 (IntAct) [PMID 34316702]; TPM2 (IntAct/BioGRID) [PMID 34316702]; TPM3 (IntAct) [PMID 34316702]; TPM4 (IntAct) [PMID 34316702]; TRA2A (IntAct/BioGRID) [PMID 24457600, 34316702].
BMI1 interacts with TRA2B (IntAct) [PMID 34316702]; TRAF4 (BioGRID) [PMID 24457600]; TRAPPC8 (IntAct/BioGRID) [PMID 34316702]; TRIM14 (IntAct) [PMID 34316702]; TRIM25 (BioGRID) [PMID 24457600]; TRIM26 (IntAct) [PMID 34316702]; TRIM27 (IntAct/BioGRID) [PMID 22493164]; TRIM28 (IntAct/BioGRID) [PMID 24457600, 34316702]; TRIM37 (BioGRID) [PMID 25470042]; TRIM56 (IntAct) [PMID 34316702]; TRIM67 (BioGRID) [PMID 36215168]; TRIP4 (IntAct/BioGRID) [PMID 34316702]; TRPS1 (IntAct) [PMID 34316702]; TTN (IntAct) [PMID 34316702]; TUBA1B (IntAct/BioGRID) [PMID 34316702]; TUBA4A (IntAct) [PMID 34316702]; TUBA4B (IntAct) [PMID 34316702]; TUBB (IntAct/BioGRID) [PMID 34316702]; TUBB3 (IntAct) [PMID 34316702]; TUBB4B (IntAct/BioGRID) [PMID 34316702]; TUBB6 (IntAct) [PMID 34316702]; TUFM (IntAct/BioGRID) [PMID 24457600, 34316702]; TUSC3 (BioGRID) [PMID 19451220]; TWF1 (IntAct) [PMID 34316702]; TWNK (BioGRID) [PMID 24457600].
BMI1 interacts with TXN (IntAct) [PMID 34316702]; U2AF1 (IntAct/BioGRID) [PMID 34316702]; U2AF2 (IntAct) [PMID 34316702]; U2SURP (IntAct) [PMID 34316702]; UACA (IntAct) [PMID 34316702]; UBA1 (IntAct) [PMID 34316702]; UBA2 (IntAct) [PMID 34316702]; UBAP2L (IntAct/BioGRID) [PMID 24457600, 27647897, 34316702]; UBC (IntAct) [PMID 19233177, 20601937]; UBE2D2 (BioGRID) [PMID 29643511]; UBE2D3 (IntAct/BioGRID/HPRD) [PMID 16710298, 16714294, 21772249, 24614341, 26151332, 33589814]; UBE2E1 (HPRD) [PMID 16710298]; UBE2I (IntAct/BioGRID) [PMID 19549727]; UBE2O (IntAct) [PMID 34316702]; UBE3A (BioGRID) [PMID 29202468]; UBL5 (BioGRID) [PMID 24457600]; UBP1 (IntAct) [PMID 34316702]; UBR5 (BioGRID) [PMID 27647897]; UHRF2 (BioGRID) [PMID 27114453]; UNC45A (IntAct) [PMID 34316702]; UPF1 (IntAct/BioGRID) [PMID 24457600, 34316702]; UPF2 (IntAct) [PMID 34316702]; UPF3B (IntAct) [PMID 34316702]; USP10 (IntAct) [PMID 34316702]; USP11 (IntAct/BioGRID) [PMID 20601937].
BMI1 interacts with USP15 (BioGRID) [PMID 31921558]; USP22 (BioGRID) [PMID 29788550]; USP39 (IntAct) [PMID 34316702]; USP7 (IntAct/BioGRID) [PMID 20601937, 20800574, 25605328]; UTP20 (BioGRID) [PMID 24457600]; UTRN (IntAct) [PMID 34316702]; VASP (IntAct/BioGRID) [PMID 34316702]; VCP (IntAct) [PMID 34316702]; VDAC2 (IntAct) [PMID 34316702]; VIRMA (BioGRID) [PMID 24457600]; VPS11 (IntAct/BioGRID) [PMID 22493164]; VPS29 (BioGRID) [PMID 35271311]; VPS35 (IntAct) [PMID 34316702]; WBP11 (IntAct/BioGRID) [PMID 24457600, 34316702]; WDR1 (IntAct) [PMID 34316702]; WDR12 (BioGRID) [PMID 24457600]; WDR33 (BioGRID) [PMID 24457600]; WDR5 (BioGRID) [PMID 24457600]; WDR87 (IntAct) [PMID 34316702]; WHRN (IntAct/BioGRID) [PMID 32296183]; WWP2 (IntAct) [PMID 34316702]; XPNPEP3 (IntAct) [PMID 34316702]; XRCC1 (IntAct) [PMID 34316702]; XRCC5 (IntAct/BioGRID) [PMID 20668194, 24457600, 34316702]; XRCC6 (IntAct) [PMID 34316702].
BMI1 interacts with XRN1 (BioGRID) [PMID 24457600]; XRN2 (BioGRID) [PMID 24457600]; YAF2 (IntAct/BioGRID) [PMID 20601937, 22325352, 24457600, 24981860, 27705803, 28514442 and 2 more]; YARS2 (BioGRID) [PMID 24457600]; YBX1 (IntAct/BioGRID) [PMID 24457600, 34316702]; YBX3 (IntAct/BioGRID) [PMID 24457600, 34316702]; YLPM1 (IntAct/BioGRID) [PMID 24457600, 34316702]; YTHDC1 (BioGRID) [PMID 24457600]; YTHDF1 (BioGRID) [PMID 24457600]; YTHDF2 (IntAct/BioGRID) [PMID 24457600, 34316702]; YTHDF3 (BioGRID) [PMID 24457600]; YWHAB (IntAct) [PMID 34316702]; YWHAE (IntAct/BioGRID) [PMID 34316702]; YWHAG (IntAct) [PMID 34316702]; YWHAQ (IntAct) [PMID 34316702]; YWHAZ (IntAct) [PMID 34316702]; YY1 (IntAct/BioGRID) [PMID 24457600, 34316702]; YY2 (IntAct/BioGRID) [PMID 34316702]; ZBED3 (IntAct) [PMID 34316702]; ZBTB16 (BioGRID/HPRD) [PMID 12408802, 19451220]; ZC3H11A (BioGRID) [PMID 24457600]; ZC3H13 (BioGRID) [PMID 24457600]; ZC3H18 (IntAct) [PMID 34316702]; ZC3H4 (BioGRID) [PMID 24457600]; ZC3H7A (IntAct/BioGRID) [PMID 24457600, 34316702].
BMI1 interacts with ZC3HAV1 (IntAct/BioGRID) [PMID 24457600, 34316702]; ZC3HAV1L (BioGRID) [PMID 24457600]; ZCCHC3 (IntAct/BioGRID) [PMID 24457600, 34316702]; ZCCHC8 (BioGRID) [PMID 24457600]; ZCWPW1 (IntAct) [PMID 34316702]; ZDHHC18 (BioGRID) [PMID 30658672]; ZDHHC23 (BioGRID) [PMID 30658672]; ZFC3H1 (IntAct) [PMID 34316702]; ZFP36L1 (IntAct) [PMID 34316702]; ZFR (BioGRID) [PMID 24457600]; ZNF10 (IntAct) [PMID 34316702]; ZNF326 (BioGRID) [PMID 24457600]; ZNF385B (BioGRID) [PMID 24457600]; ZNF444 (IntAct) [PMID 34316702]; ZNF593 (IntAct/BioGRID) [PMID 34316702]; ZNF609 (IntAct) [PMID 34316702]; ZNF638 (BioGRID) [PMID 24457600]; ZNF687 (BioGRID) [PMID 24457600]; ZNF740 (BioGRID) [PMID 24457600]; ZNF787 (BioGRID) [PMID 24457600]; ZSWIM9 (IntAct) [PMID 34316702].
BMI1 is in a complex with CBX2 (IntAct/CORUM) [PMID 12167701, 14681455, 22325352, 28087428, 34009336, 34680880]; CBX3 (CORUM) [PMID 15009096]; CBX4 (IntAct/CORUM) [PMID 9199346, 12167701, 14681455, 22325352, 26711500, 28087428 and 2 more]; CBX6 (IntAct) [PMID 14681455, 26711500, 28087428, 29089522, 33202645, 34009336 and 1 more]; CBX7 (IntAct) [PMID 14681455, 28087428, 33202645, 34009336, 34659360, 34680880]; CBX8 (IntAct/CORUM) [PMID 12167701, 14681455, 15009096, 28087428, 33202645, 34009336 and 2 more]; CENPA (CORUM) [PMID 15009096]; CENPB (CORUM) [PMID 15009096]; CENPC (CORUM) [PMID 15009096]; CENPH (CORUM) [PMID 15009096]; CENPI (CORUM) [PMID 15009096]; CENPK (CORUM) [PMID 15009096]; CENPL (CORUM) [PMID 15009096]; CENPM (CORUM) [PMID 15009096]; CENPO (CORUM) [PMID 15009096]; CENPU (CORUM) [PMID 15009096]; COBLL1 (CORUM) [PMID 15009096]; CUL3 (CORUM) [PMID 15897469]; CUL4A (CORUM) [PMID 15009096]; DDB1 (CORUM) [PMID 15009096]; DHX38 (CORUM) [PMID 15009096]; FBL (CORUM) [PMID 15009096]; HSPA1A (CORUM) [PMID 12167701]; HSPA5 (CORUM) [PMID 15009096]; HSPA8 (CORUM) [PMID 15009096].
BMI1 is in a complex with KIF23 (CORUM) [PMID 15009096]; NUP93 (CORUM) [PMID 15009096]; PHC1 (IntAct/CORUM) [PMID 9121482, 9199346, 12167701, 14681455, 22325352, 26711500 and 7 more]; PHC2 (IntAct/CORUM) [PMID 9121482, 12167701, 14681455, 15386022, 22325352, 26711500 and 7 more]; PHC3 (IntAct/CORUM) [PMID 12167701, 14681455, 22325352, 26711500, 28087428, 29089522 and 5 more]; PLPPR3 (CORUM) [PMID 15009096]; RACGAP1 (CORUM) [PMID 15009096]; RING1 (IntAct/CORUM) [PMID 9199346, 12167701, 14681455, 15009096, 15386022, 22325352 and 8 more]; RNF2 (IntAct/CORUM) [PMID 12167701, 14681455, 15009096, 15386022, 22325352, 26711500 and 7 more]; RSF1 (CORUM) [PMID 15009096]; RYBP (IntAct) [PMID 14681455, 22325352, 33202645]; SCMH1 (CORUM) [PMID 12167701]; SHCBP1 (CORUM) [PMID 15009096]; SMARCA5 (CORUM) [PMID 12167701, 15009096]; SPOP (CORUM) [PMID 15897469]; SRRT (CORUM) [PMID 15009096]; SSRP1 (CORUM) [PMID 15009096]; SUPT16H (CORUM) [PMID 15009096]; VIRMA (CORUM) [PMID 15009096]; WDR11 (CORUM) [PMID 15009096]; WTAP (CORUM) [PMID 15009096]; YAF2 (IntAct) [PMID 14681455, 22325352, 33202645]; YY1 (CORUM) [PMID 12167701]; ZC3H13 (CORUM) [PMID 15009096]; ZFP91 (CORUM) [PMID 15009096].